Organism: Homo sapiens
Source: Probes & Drugs

Targets (7):
- HTR3E (5-hydroxytryptamine receptor 3E): biochemical pActivity 8.5
- HTR3B (5-hydroxytryptamine receptor 3B): biochemical pActivity 8.5
- HTR4 (5-hydroxytryptamine receptor 4): biochemical pActivity 7.01
- HTR3A (5-hydroxytryptamine receptor 3A): biochemical pActivity 8.5
- NPSR1 (neuropeptide S receptor 1): biochemical pActivity 5.2
- HTR3C (5-hydroxytryptamine receptor 3C): biochemical pActivity 8.5
- HTR3D (5-hydroxytryptamine receptor 3D): biochemical pActivity 8.5

Compound: BRL 24924
